acrosomal membrane
Mus musculus, Gene Ontology annotations

The membrane that surrounds the acrosomal lumen. The acrosome is a special type of lysosome in the head of a spermatozoon that contains acid hydrolases and is concerned with the breakdown of the outer membrane of the ovum during fertilization.

Identifier: GO:0002080
Parent terms: is a secretory granule membrane; part of acrosomal vesicle
Child terms with annotated genes: inner acrosomal membrane (10); outer acrosomal membrane (10)
Aspect: cellular component
Evidence codes: IBA biological aspect of ancestor; IDA direct assay; IEA electronic annotation; IMP mutant phenotype; ISO sequence orthology; ISS sequence or structural similarity

Genes annotated directly (25):
- Sun1 (Sad1 and UNC84 domain containing 1): located in, IDA PMID:20711465
- Trip11 (thyroid hormone receptor interactor 11): located in, IDA (part of spermatid) PMID:21337470
- Izumo1 (izumo sperm-egg fusion 1): is active in, IBA | located in, IDA (part of sperm) PMID:19144954; IDA (part of spermatid) PMID:20375058; IDA PMID:27624483; IEA
- Ccdc136 (coiled-coil domain containing 136): is active in, IBA | located in, IMP PMID:27076447; IEA
- Serpina5 (serine (or cysteine) peptidase inhibitor, clade A, member 5): located in, ISS; IEA; ISO
- Cav1 (caveolin 1, caveolae protein): located in, IDA (part of sperm) PMID:11784086
- Acrbp (proacrosin binding protein): located in, ISS
- Spaca3 (sperm acrosome associated 3): located in, IEA; ISO
- Hyal3 (hyaluronoglucosaminidase 3): located in, IDA PMID:20586096
- Slc2a3 (solute carrier family 2 (facilitated glucose transporter), member 3): located in, IDA (part of sperm) PMID:19144954
- Spaca1 (sperm acrosome associated 1): is active in, IBA | located in, IDA (part of sperm) PMID:22949614; IEA
- Vps13b (vacuolar protein sorting 13B): located in, IDA PMID:31218450; IEA
- Rab6a (RAB6A, member RAS oncogene family): located in, IDA PMID:31218450; IEA
- Cav2 (caveolin 2): located in, IDA (part of sperm) PMID:19144954
- Cylc1 (cylicin, basic protein of sperm head cytoskeleton 1): is active in, IDA PMID:38573307
- Tex101 (testis expressed gene 101): located in, IDA (part of sperm) PMID:19144954
- Flot2 (flotillin 2): located in, IDA (part of sperm) PMID:19144954
- Tmem95 (transmembrane protein 95): is active in, IBA | located in, IDA PMID:32484434; IEA
- Tekt3 (tektin 3): located in, ISS; ISO; IEA
- Bsg (basigin): located in, IDA (part of sperm) PMID:19144954
- Eqtn (equatorin, sperm acrosome associated): located in, IDA (part of spermatid) PMID:16831425; IEA
- Pla1a (phospholipase A1 member A): located in, IDA PMID:23943622
- Pcsk4 (proprotein convertase subtilisin/kexin type 4): located in, IDA PMID:16371590; IEA
- Ift88 (intraflagellar transport 88): located in, IDA (part of spermatid) PMID:21337470
- Usp8 (ubiquitin specific peptidase 8): located in, IDA PMID:15342353

Genes annotated directly: located in, IEA (15):
Mfge8, Atp8b3, Cfap65, Dcst2, Hyal5, Pkdrej, Abhd2, Spaca6, Rnd2, Ace3, Tmem225, Atp8b5, Spata31, Dcst1, Zpbp

Further genes annotated to more specific terms (9):
- Cd46 (CD46 antigen, complement regulatory protein)
- Creb3l4 (cAMP responsive element binding protein 3-like 4)
- Fam170b (family with sequence similarity 170, member B)
- Glipr1l1 (GLI pathogenesis-related 1 like 1)
- Izumo3 (IZUMO family member 3)
- Spaca4 (sperm acrosome associated 4)
- Tmco2 (transmembrane and coiled-coil domains 2)
- Tmem190 (transmembrane protein 190)
- Zp3r (zona pellucida 3 receptor)
